Gene list: hsa-miR-3130-5p
Species: Homo sapiens
Database: Harmonizome dataset TargetScan Predicted Nonconserved microRNA Targets
Link: http://www.targetscan.org/cgi-bin/targetscan/vert_70/targetscan.cgi?mirg=hsa-miR-3130-5p
Set type: microRNA
Association: target gene-microRNA associations predicted using nonconserved miRNA seed sequences
Measurement: association by computational motif search

Genes (342):
RRN3, ABHD17C, ANKRD34A, BPY2, CACNG1, VPS54, FAS, CDHR1, FCRL1, GLYAT, JAGN1, ZNF280D, KANSL1L, PEX3, BPY2C, BPY2B, DTL, TASP1, TSEN2, CLCA1, LDAH, TAF7, LNPK, ZNG1A, CFAP210,
ZNG1B, ZNG1C, SLC35F6, PDLIM5, ZNG1E, KRTAP3-2, ZNG1F, LIN28A, GAD2, GALNT4, CARD8, SMARCE1, ALG10, HAVCR1, MRPL48, ZNF41, POC1B-GALNT4, MROH9, PIGB, ITGA10, CWC25, XRCC2, COMMD6, FLJ44635, PAFAH2,
ALG10B, GOLGA6L9, HSPD1, GGT6, PCK1, VGLL2, KLHL31, AKNA, ZNF70, ODF2L, ABCA6, MRPL35, ZNF71, GRIN2A, SPINT1, ZKSCAN8, NOTCH2, USP47, R3HCC1L, CACUL1, RAB11FIP4, PRTG, NOL10, SKA3, VANGL1,
SCARB2, KBTBD8, CYB561D1, DBR1, UCP3, EPHX3, OSBP, RIOX1, TYSND1, TCHH, EML5, MRPL14, WDR82, ERAS, MFAP1, RHBG, PAQR3, FOXA3, BNIP3L, TMEM92, VIPAS39, ANXA8, CREB5, TIMM8A, ARSD,
GYPA, FAM227A, SSH2, SETD6, RHOG, IL31RA, DMAC1, RAB31, ZSCAN30, FDX1, GFPT1, ANXA8L1, LPAR2, ABLIM2, CTAGE1, VAV2, OXA1L, UGT3A1, USF3, MCTP2, TMUB2, TMEM128, CERS1, KCNN4, S100PBP,
TCF7, DIS3L, TMEM87A, SUPT16H, PSMC3IP, DAZ1, SP100, DAZ2, DAZ3, TRIB3, CHRM5, PCDHB10, DAZ4, ELAVL1, COX19, SCN1A, CASP14, FAM111B, ALPK1, TMEM256, WHRN, CCDC50, CD3E, KLB, THUMPD3,
CDH18, SLC38A1, KCNS2, CYP3A43, KRABD3, TMEM186, PLEKHB2, NSF, MIP, GSG1, NLRC5, FILIP1L, TMBIM4, SNX31, SLC60A2, AMBN, INTS6, MARCHF9, SLC16A2, ARHGAP20, FBXO8, BRD9, TSNAX, SLITRK2, CTDSPL,
RBM14, RAP2A, RASGEF1A, CREB3L1, C16orf90, NOL11, ADAM28, SNED1, FARSA, FKRP, ZC3HAV1, PADI3, PI4K2B, CCNB1, NPC1, RANBP6, ARPIN, DNAJB6, HSD17B2, PBK, CRIPTO, HERC4, VPS13C, DNAJC14, BCCIP,
OR13A1, FIRRM, UBE2F, CTSF, DCAF16, FAM218A, PYCR2, GPM6B, PDP2, GTF2F1, ZNF35, FRAS1, ABHD17B, PSIP1, BTBD1, SFMBT1, DUT, PITPNM3, PRICKLE1, RNASEH1, R3HDML, ATL1, KRT37, DDX4, LSM14A,
PGGT1B, GJB1, SLC37A1, ZNF609, MYH14, CFAP70, ZNF236, ZNF451, ARHGEF38, ITIH5, POGZ, TMEM144, C3orf38, HRH1, GJA9, VMA22, SYAP1, ZNF680, PHLDB2, POLR1H, ARID5A, HTR3A, SERPINA7, QTRT2, ZNF317,
NMRK2, HEY1, GPRIN3, SLC4A7, BCL7B, DRAM2, GPR65, STK10, KCNE5, TEX22, KCNJ11, STMN1, PTPRB, MRPL19, RNF212, SYT15, NCOA7, CNOT7, TRAK2, DYRK2, CDKN2B, SIAH2, PHF24, DNAJC25-GNG10, ALG13,
CCM2L, CYP2C18, STAU2, KPNA3, GNG10, PTGS1, ANKK1, MCC, SLC39A6, NALF1, FAM169BP, APOL6, ABCD3, SLC28A1, ZHX2, SLC24A2, KCTD16, NLE1, PPP2R1B, DHX33, ULK2, CHRNA3, SCOC, ZNF667, RAB1A,
ATXN7L1, VPS26C, ALS2CL, TP53INP2, CRISP3, ISM1, GOLGA1, OXGR1, HOMER1, NRG2, JMJD4, TMEM163, AMPD2, SF3B3, GRIP2, EPB41L5, PCDH10, ZKSCAN3, CD44, SERF1B, SERF1A, CXCL16, MYL6B, ZBED10P, MDFI,
PPP1R3B, ORC4, ACVRL1, GK5, NAV3, GHR, FGL2, SNX5, MIX23, PPM1B, BCR, TBX18, IL32, PPP1R9B, ZNF285, POT1, CMIP
